Disease: meningococcal meningitis
Species: Rattus norvegicus
Database: Alliance of Genome Resources disease annotations
Description: A bacterial meningitis that has material basis in Neisseria meningitidis infection.
Identifier: DOID:0080176
Synonyms: meningococcic meningitis
Parent terms: is a Meningococcal Infections; is a bacterial meningitis
Evidence codes: IEA electronic annotation; IEP expression pattern

Associated genes (8):
- Cd46 (CD46 molecule): implicated via orthology, IEA based on CD46 (Hsa)
- Cd46l1 (CD46 molecule like 1): implicated via orthology, IEA based on CD46 (Hsa)
- Marco (macrophage receptor with collagenous structure): marker, IEP PMID:21299846
- Mmp13 (matrix metallopeptidase 13): marker, IEP PMID:10430840
- Mmp9 (matrix metallopeptidase 9): marker, IEP PMID:10430840
- Nod2 (nucleotide-binding oligomerization domain containing 2): implicated via orthology, IEA based on NOD2 (Hsa)
- Tlr2 (toll-like receptor 2): implicated via orthology, IEA based on TLR2 (Hsa)
- Tlr4 (toll-like receptor 4): implicated via orthology, IEA based on TLR4 (Hsa)
